Organism: Homo sapiens
Source: Harmonizome dataset GO Biological Process Annotations 2025
Set type: biological process
Association: gene-biological process associations from curated gene annotations
Measurement: association by literature curation

Genes (11):
ACE, ACTN2, AGTR1, AGXT, AHCYL1, CA2, CAMK2A, CAV1, PMPCB, SLC26A6, SRC

Gene list: angiotensin-activated signaling pathway
The series of molecular signals generated as a consequence of angiotensin II binding to an angiotensin receptor on the surface of the cell, and proceeding with the activated receptor transmitting the signal to a heterotrimeric G-protein complex to initiate a change in cell activity. Ends with regulation of a downstream cellular process, e.g. transcription. (Gene Ontology, GO_0038166)
Link: http://amigo.geneontology.org/amigo/term/GO:0038166
